microRNA set: NONHSAG006016
Species: Homo sapiens
Database: miEAA, NPInter precursor

microRNAs (2):
hsa-mir-6838, hsa-mir-137
